Signaling by PTK6
Homo sapiens, miEAA, miRPathDB Reactome mature

microRNAs (69):
- hsa-miR-4720-3p
- hsa-miR-2861
- hsa-miR-4748
- hsa-miR-206
- hsa-miR-301a-3p
- hsa-miR-22-3p
- hsa-miR-20b-5p
- hsa-miR-4724-5p
- hsa-miR-429
- hsa-miR-224-5p
- hsa-miR-133a-5p
- hsa-miR-30a-3p
- hsa-miR-5572
- hsa-miR-125b-5p
- hsa-miR-30d-3p
- hsa-miR-3666
- hsa-miR-221-3p
- hsa-miR-4524b-5p
- hsa-miR-4524a-5p
- hsa-miR-126-3p
- hsa-miR-1-5p
- hsa-miR-133b
- hsa-miR-651-3p
- hsa-miR-193a-3p
- hsa-miR-17-5p
- hsa-miR-130b-3p
- hsa-miR-6763-3p
- hsa-miR-4528
- hsa-miR-625-3p
- hsa-miR-125a-5p
- hsa-miR-145-5p
- hsa-miR-1199-3p
- hsa-miR-30e-3p
- hsa-miR-1296-5p
- hsa-miR-5191
- hsa-miR-194-5p
- hsa-miR-4464
- hsa-miR-138-5p
- hsa-miR-146b-5p
- hsa-miR-124-3p
- hsa-miR-574-3p
- hsa-miR-7109-3p
- hsa-miR-27a-3p
- hsa-miR-18a-5p
- hsa-miR-323a-3p
- hsa-miR-20a-5p
- hsa-miR-200c-3p
- hsa-miR-152-3p
- hsa-miR-4295
- hsa-miR-622
- hsa-miR-200a-3p
- hsa-miR-29a-3p
- hsa-miR-365a-3p
- hsa-miR-199a-5p
- hsa-miR-146a-5p
- hsa-miR-6716-5p
- hsa-miR-155-5p
- hsa-miR-4715-5p
- hsa-miR-21-3p
- hsa-miR-106a-5p
- hsa-miR-143-3p
- hsa-miR-185-5p
- hsa-miR-301b-3p
- hsa-miR-4260
- hsa-miR-653-5p
- hsa-miR-130a-3p
- hsa-miR-3678-3p
- hsa-miR-454-3p
- hsa-miR-200b-3p
